Organism: Gallus gallus
Source: Gene Ontology annotations
Aspect: molecular function
Evidence codes: IBA biological aspect of ancestor; IEA electronic annotation; ISS sequence or structural similarity

Genes annotated directly (3):
- PER2 (period circadian clock 2): enables, IBA
- PER3 (period circadian clock 3): enables, IBA
- ZBTB7A (zinc finger and BTB domain containing 7A): enables, ISS

Genes annotated directly: enables, IEA (26):
BCL6, CTBP1, CTBP2, CTNNB1, EED, EHMT1, ELOB, ESR1, ETS1, HDAC1, HDAC3, HIF1A, LCOR, MTF2, NEK6, NR1D1, PHF12, RUNX3, SIX3, STAT1, STK36, SUZ12, TCF7L2, THAP8, ZBTB32,
ZNF644

GO term: transcription corepressor binding
Binding to a transcription corepressor, a protein involved in negative regulation of transcription via protein-protein interactions with transcription factors and other proteins that negatively regulate transcription. Transcription corepressors do not bind DNA directly, but rather mediate protein-protein interactions between repressing transcription factors and the basal transcription machinery.
Identifier: GO:0001222
Parent terms: is a transcription coregulator binding
